CTCF EPITHELIALCELLOFESOPHAGUS HG19
Homo sapiens, ChEA3, ENCODE ChIP-seq library

Content: genes bound by the factor in one ENCODE ChIP-seq experiment

Putative targets (1394):
A2ML1, AAAS, AADAT, AARS2, ABCA15P, ABCA17P, ABCA2, ABCA3, ABCC10, ABCD2, ABCD4, ABCE1, ABHD3, ABHD5, ABLIM3, ABR, ACBD6, ACBD7, ACCS, ACKR3, ACTA2, ACTR6, ACYP2, ADAM17, ADAM28,
ADAM32, ADCK5, ADGRG3, ADPRS, ADSS2, AFF1, AFMID, AGAP2-AS1, AGFG1, AGO1, AHCYL1, AKR1B1, ALAD, ALCAM, ALDH7A1, ALG10, ALG13, ALG5, ALKBH2, ALKBH4, ALOXE3, ALPL, AMIGO3, ANKFY1, ANKRD18DP,
ANKRD2, ANKRD20A5P, ANKRD39, ANKRD46, ANKRD52, ANKRD6, ANO3, ANO6, ANP32B, ANTXR1, ANXA2P2, ANXA7, AP2A2, AP4B1, AP4E1, APBA3, APBB2, API5, APP, AQR, ARHGAP22, ARHGAP29, ARHGAP40, ARL4A, ARL8B,
ARMC12, ARMC5, ARMCX5-GPRASP2, ARPC3, ARSJ, ARSK, ARV1, ASB6, ASB8, ASF1A, ASNSD1, ATAD1, ATAD2B, ATG16L1, ATM, ATMIN, ATN1, ATOSA, ATP10D, ATP5ME, ATP6V0D1, ATP6V1D, ATP6V1G1, ATP6V1G2, ATP7A,
ATP8B5P, B3GLCT, B4GALNT1, BAG1, BAIAP2L1, BAK1, BAMBI, BARX2, BATF2, BBS10, BBS12, BBS5, BCAS4, BCL2L1, BCL2L13, BCRP2, BDH2, BECN1, BICDL3P, BICRA, BIRC2, BIRC3, BMP1, BNIP1, BOD1L1,
BOLL, BRAT1, BTBD17, BTBD18, BTC, BTD, C1QBP, C1QL4, C1R, C1RL, C1S, C2CD3, C2CD4A, C2CD5, CA13, CAB39, CAB39L, CADM1, CAGE1, CALB2, CALCRL, CALHM5, CAMK2D, CAMLG, CAPN1,
CAPZA2, CARD8-AS1, CARM1, CASP10, CASP7, CASTOR3P, CATSPERD, CATSPERG, CATSPERT, CAV1, CBLN2, CBR4, CCBE1, CCDC142, CCDC144BP, CCDC144NL, CCDC149, CCDC163, CCDC39, CCDC59, CCDC6, CCDC63, CCDC83, CCDC90B, CCN1,
CCNT1, CCNT2, CCPG1, CCR1, CCT2, CCZ1B, CD24, CD274, CD55, CD80, CD8A, CDC37L1, CDC42BPG, CDC42SE1, CDC73, CDCA8, CDH9, CDK17, CDK20, CDKN3, CDS2, CEBPB, CELF1, CEMIP, CENPA,
CENPF, CEP104, CEP120, CEP135, CEP20, CEP95, CES3, CETN4P, CFAP251, CFAP58, CGB1, CGB2, CGRRF1, CHAC2, CHD1L, CHD9, CHEK2, CHMP4C, CHMP5, CIAO3, CIB2, CIDEB, CILK1, CLCF1, CLDN1,
CLOCK, CLTB, CLU, CLUL1, CMPK1, CNIH1, COG2, COG3, COG8, COIL, COL21A1, COL6A4P1, COL8A2, COMMD6, COMTD1, COPS4, COPS8, COQ10A, COQ10B, CORO1C, COX15, COXFA4L2, CPE, CPEB3, CPNE3,
CPNE4, CPSF1, CRBN, CREB3L4, CREG2, CREM, CRLF3, CRYBB2P1, CRYZ, CSDE1, CSK, CSPP1, CSRP2, CSTF3, CT62, CTR9, CTSC, CUL5, CXCL3, CXCR1, CYB561D1, CYB5R4, DAB2, DAGLA, DAPK3,
DAZAP2, DCLRE1B, DCTN1, DDOST, DDX18, DDX20, DDX46, DDX47, DDX6, DECR1, DEF6, DEF8, DEFB1, DENND4B, DENR, DET1, DFFB, DHRS13, DHRS4, DHX34, DHX36, DIP2B, DIRC3, DMAC2, DMRT2,
DNAJC11, DNLZ, DNM1, DNMBP, DNMT3A, DOC2GP, DOP1A, DPH7, DPP8, DPP9, DPY19L1, DPYSL3, DRC2, DTWD2, DUSP11, DUSP12, DUSP4, DYNC2H1, DYNLL1, EAF1, EARS2, ECE2, ECHDC2, ECI1, EDAR,
EDN1, EEF2K, EFHD1, EHD1, EHD2, EHD3, EI24, EID2, EID2B, EIF1B, EIF1B-AS1, EIF2B4, EIF2D, EIF3G, EIF4EBP3, EIF5B, ELF3, EMC9, EML3, EML5, ENDOG, ENOSF1, EP400, EPDR1, EPHA1,
EPM2A, EPRS1, ERBB3, ERCC6, ERICH6, ERLIN2, ERMN, ERMP1, ERP29, ESS2, ETS2, ETV1, EXD1, EXOG, EXOSC6, EXPH5, EXT2, F11R, F2R, F5, FAAH2, FADS1, FAF2, FAM111A, FAM131C,
FAM133B, FAM161B, FAM162A, FAM171A2, FAM171B, FAM199X, FAM201A, FAM225A, FAM225B, FAM50B, FAM66B, FAM66C, FAM8A1, FASN, FASTKD5, FBXO34, FBXO40, FBXO43, FBXO47, FBXO6, FBXO9, FBXW5, FCHO2, FGD6, FGFBP2,
FIBP, FITM2, FKBP3, FLNB, FLRT3, FLT3LG, FNTB, FRA10AC1, FRG1, FRG1BP, FRMD6-AS1, FRS3, FTSJ3, FUCA1, FUZ, FXN, FXR1, FXR2, GAA, GABPB2, GALNT14, GALNT4, GALT, GATA6, GATAD1,
GATB, GCH1, GDE1, GDF15, GDPD1, GEMIN4, GFM1, GGCX, GGNBP1, GGT7, GHITM, GJB4, GJC3, GLB1L3, GLIPR1L2, GMFB, GMPS, GNPDA2, GOLPH3L, GOSR1, GOT2, GPATCH2, GPD1, GPKOW, GPR156,
GPR160, GPR37, GPRC5A, GRAMD1C, GRIK4, GRK2, GRPR, GSAP, GSPT1, GSTA1, GSTA4, GSTP1, GSTZ1, GTF2F1, GTF2I, GTPBP10, GUCY1B1, GUCY2EP, GULP1, GUSBP1, GUSBP4, GYS1, H1-1, H1-5, H2BC15,
H3C2, H4C4, HACL1, HAUS6, HAUS7, HDDC3, HEATR1, HECW2, HELQ, HIBCH, HIC1, HIF1AN, HINT3, HIVEP2, HLCS, HM13, HMBOX1, HMGB3P1, HMSD, HNRNPUL1, HOMER3, HOOK2, HOXC10, HPD, HS1BP3,
HS3ST1, HSD17B6, HSD3B7, HSF2, HSPA2, HSPA4L, HTR1E, HYAL3, HYCC2, HYOU1, IARS1, IBA57, IDH1, IER2, IFI35, IFI6, IFITM2, IFT38, IFT46, IGBP1, IL12A, IL1R2, IL6R, ILF2, INKA2,
INO80D, INPP5E, INSYN2B, INTS1, INTS9, IPO9, IRAG1-AS1, IRAK4, IRF9, ISOC1, ITGA10, IVNS1ABP, IZUMO4, JADE1, KAT2B, KAT5, KCNF1, KCNJ6, KCNT1, KCNV1, KCTD18, KCTD19, KCTD6, KDELR1, KDM1A,
KDM3B, KHK, KIF20B, KIF27, KIF9-AS1, KIFAP3, KIFBP, KIZ, KLHDC9, KLHL7, KMT2E, KMT2E-AS1, KRI1, KRR1, KRT20, KRTCAP2, KRTCAP3, LACTB2, LAMB2, LAMC3, LCE1E, LEO1, LIMK2, LIN7B, LINC00240,
LINC00254, LINC00466, LINC00482, LIX1, LMBR1L, LMBRD1, LMO1, LMTK2, LNX1, LPGAT1, LPIN3, LRFN2, LRIF1, LRRC36, LRRC46, LRRC4C, LRRC59, LRRC71, LRRTM3, LRWD1, LSM11, LTB4R, LTB4R2, LUC7L2, LXN,
LYPD6B, LZTR1, MACC1, MALL, MAML2, MAN2A1, MAN2A2, MAN2C1, MAP3K20, MAP3K5, MAP3K6, MAP4K5, MAPK14, MAPK1IP1L, MAPK8IP3, MAPT, MARCHF3, MARCHF5, MARCHF7, MARVELD2, MASTL, MAT1A, MAT2B, MATN4, MAU2,
MB, MB21D2, MBTPS2, MCIDAS, MCM3, MCM3AP-AS1, MDC1, MDP1, MEAF6, MECR, MED11, MED12L, MED17, MED23, MED4, MELTF, MEST, MESTIT1, METAP1, METTL14, METTL2A, METTL2B, METTL5, METTL6, MFSD8,
MICAL1, MICAL3, MIEN1, MIF4GD, MINDY2, MIPEP, MIR100HG, MIR130A, MIR1322, MIR138-1, MIR152, MIR22, MIR22HG, MIR330, MIR3939, MIR449C, MIR4521, MIR484, MIR663A, MIS18BP1, MKS1, MLLT11, MMAA, MMACHC, MMP10,
MND1, MNMIP1, MOB1A, MOB3A, MOB3B, MOGS, MORF4L2, MOV10, MPZL2, MREG, MRGPRF, MRM3, MRPL10, MRPL17, MRPL34, MRPL38, MRPL39, MRPS2, MRPS33, MT1DP, MTCH2, MTDH, MTERF1, MTIF2, MTIF3,
MTMR6, MTMR9, MUS81, MYBL1, MYH7B, MYL6, MYO18A, MYO1D, MYSM1, MZT2A, MZT2B, N4BP2, N4BP2L2, NAA20, NAA80, NABP2, NADK2, NAE1, NAPB, NBL1, NBN, NBPF10, NCBP2, NCEH1, NCKAP1,
NCKIPSD, NCOA4, NCOR1, NDE1, NDST3, NDUFA6, NDUFAB1, NDUFAF4, NDUFB10, NDUFB11, NDUFB3, NDUFB7, NDUFB9, NDUFS7, NDUFV1, NECAP2, NEDD4, NELFA, NEURL3, NFKBIL1, NFU1, NGDN, NHEJ1, NHLRC1, NIF3L1,
NIP7, NKIRAS1, NKTR, NKX2-1, NLE1, NLRX1, NMB, NOAZFP, NOB1, NOC3L, NOCT, NOL11, NOL7, NOL9, NOMO1, NOP10, NPDC1, NPPC, NPY1R, NR2C1, NR4A3, NRTN, NSMCE1, NSMCE4A, NTHL1,
NTPCR, NTRK2, NUCB1, NUCKS1, NUDT17, NUDT22, NUP107, NUP43, NUS1, OCIAD2, OCRL, ODAD1, ODAD3, OLFML3, OMA1, OPA1, OS9, OSGEPL1, OTUD3, OVCA2, OXTR, P4HA1, P4HTM, PABPC4, PAFAH2,
PAH, PAIP2, PAK6, PALM3, PANK2, PARK7, PARL, PARM1, PARP3, PBLD, PCCB, PCDH15, PCDHA13, PCDHA3, PCDHAC1, PCDHB10, PCDHB13, PCDHB5, PCDHB7, PCDHGA11, PCDHGA12, PCDHGA2, PCDHGB7, PCDHGC3, PCGEM1,
PCM1, PCNA, PCNX1, PCP4, PDCD11, PDE4A, PDE5A, PDGFRL, PDRG1, PDS5A, PDSS2, PDZD9, PEG10, PEX1, PF4V1, PFDN4, PFDN5, PFKFB2, PGAM1, PHAX, PHKG1, PHLDA1, PIERCE2, PIGC, PIGH,
PIGO, PIH1D1, PIK3IP1, PINK1, PIP5K1C, PIR, PKN2, PKN3, PKNOX2, PLA2G4F, PLCB3, PLEKHA8P1, PLEKHJ1, PLPP3, PLPP6, PLRG1, PLXNB3, PMPCB, PODNL1, POLDIP3, POLH, POLM, POLR1F, POLR2C, POLR2H,
POLR2J, POLR2J3, POLR2J4, POLR3A, POLR3B, POLR3E, POMT2, PON3, POP1, POU2F1, PPA2, PPARD, PPIF, PPIH, PPIL3, PPM1F, PPM1K, PPOX, PPP1R14A, PPP2CB, PPP4R3B, PPP6C, PRDX5, PRELP, PREP,
PRKAA1, PRKAB2, PRKAG1, PRKCG, PRKCH, PRPF18, PRPF6, PRPSAP1, PRRC2C, PRSS35, PSMB4, PSMB5, PSMB7, PSMC3IP, PSMD11, PSMD13, PSMD3, PSMD6, PTGS2, PTPN6, PTPN9, PTPRE, PUS7L, PXN, QRFPR,
QRICH1, R3HCC1, RAB11A, RAB14, RAB1A, RAB21, RAB2B, RAB6A, RABGGTA, RAD51D, RALGAPA1, RAPGEF3, RARS1, RASAL1, RASGRP1, RBBP6, RBM10, RBM17, RBM19, RBM34, RBM45, RBM48, RBPJL, RCHY1, REEP5,
RELT, REPS1, RERG, REXO2, RFESD, RFFL, RGMB, RGPD5, RGPD8, RGS20, RGS9, RHCG, RHOC, RHOT1, RHOT2, RIDA, RINT1, RMDN1, RND3, RNF123, RNF135, RNF141, RNF146, RNF150, RNF152,
RNF216, RNF216P1, RNF224, RNF39, RNF43, RNF7, RNLS, ROM1, ROR1, RPGR, RPIA, RPL10A, RPL11, RPL22L1, RPL23AP82, RPL24, RPL26, RPL26L1, RPL3, RPL36, RPL36A, RPL36A-HNRNPH2, RPL38, RPL39L, RPL5,
RPL7L1, RPLP0, RPP14, RPP40, RPRM, RPS15, RPS19, RPS20, RPS3A, RPS4X, RRS1, RSAD1, RSBN1L, RSF1, RSL24D1, RSPH1, RSPH3, RUFY4, RWDD3, SAAL1, SCAF11, SCAF8, SCAP, SCARA5, SCARNA2,
SCN2A, SCN3A, SCO1, SCRN2, SDC1, SDHD, SEC62, SELENOT, SELL, SEMA3E, SEMA3G, SETBP1, SF3A3, SFI1, SGCE, SGCZ, SGPL1, SGTA, SH3BGRL3, SH3GL1, SH3GL3, SH3GLB1, SHC4, SIDT1, SIKE1,
SIRT3, SIRT4, SKIL, SLC14A2, SLC16A14, SLC25A22, SLC25A32, SLC25A37, SLC25A38, SLC25A44, SLC25A48, SLC25A5-AS1, SLC25A51, SLC26A6, SLC27A2, SLC29A3, SLC2A11, SLC30A5, SLC35B4, SLC36A1, SLC37A4, SLC39A1, SLC48A1, SLC4A8, SLC60A2,
SLC61A1, SLC6A15, SLC9A4, SLITRK6, SLTM, SMARCC2, SMARCD1, SMCP, SMPDL3B, SNAPC5, SNAR-G1, SNAR-G2, SNHG11, SNHG12, SNHG7, SNORA17A, SNORA50C, SNORD111B, SNORD1C, SNORD32A, SNRPD1, SNRPE, SNX17, SNX19, SNX2,
SOCS2, SORL1, SPAST, SPATA20, SPATS2, SPATS2L, SPECC1, SPEF2, SPG11, SPINK2, SPOCD1, SPOPL, SPRY4, SPRYD4, SPRYD7, SRBD1, SRD5A3, SREK1IP1, SRGAP3, SRP9, SRRM3, SRRT, SRSF10, SRSF3, SRSF4,
SRSF9, SSBP1, SSR3, ST3GAL5, STAG1, STAG2, STAM2, STARD10, STAU2, STEAP1, STEAP1B, STEAP2, STIP1, STK4, STOML1, STX16, STX16-NPEPL1, STXBP3, STYK1, SUFU, SUGT1, SUGT1P3, SULF2, SVIP, SWAP70,
SYCE3, SYNM, SYNRG, SYS1, SYS1-DBNDD2, TAB1, TADA1, TAF12, TAF13, TAF1B, TAF1C, TAFA2, TAMM41, TARS2, TATDN1, TBC1D20, TBPL1, TBX1, TCHP, TCN1, TCTN3, TDG, TDRD7, TDRKH, TEF,
TEN1, TEN1-CDK3, TEX261, TFAM, TFAP4, THAP2, THAP6, THAP8, THEM5, THOC2, THOC5, THUMPD1, TIMCC, TIMM8B, TIPRL, TK1, TLCD1, TLE3, TLL2, TLR1, TLR10, TLR6, TM2D3, TM7SF3, TMBIM1,
TMBIM4, TMC4, TMC7, TMCO1, TMCO6, TMEM105, TMEM106C, TMEM107, TMEM128, TMEM131L, TMEM179B, TMEM18, TMEM184A, TMEM184C, TMEM219, TMEM221, TMEM272, TMEM33, TMEM39A, TMEM51, TMEM65, TMOD4, TMT1B, TMX4, TNFAIP8,
TNFRSF10A, TNFRSF21, TNR, TOMM6, TOMM7, TOR2A, TOX4, TP53, TPD52L1, TPH2, TPPP3, TPR, TPTE2P1, TRA2B, TRAF6, TRAK1, TRAM1, TRAPPC5, TRIM29, TRIM3, TRIM37, TRIM41, TRPC4AP, TRPT1, TSC2,
TSEN54, TSFM, TSLIG3C, TSPAN6, TTBK2, TTC13, TTC27, TTC33, TTC5, TTC7B, TTLL4, TTPAL, TUBG1, TUBGCP5, TUBGCP6, TUFM, TXNRD1, TYSND1, U2AF1, UBA6, UBA6-DT, UBE2L6, UBE2Q2P1, UBE3D, UBFD1,
UBOX5, UBR2, UBR7, UBXN2B, UBXN4, UQCRC1, USP15, USP2, USP4, USP42, USP53, UTP23, UTP25, UTP6, UVRAG, VEZT, VIRMA, VPS13A, VPS13C, VPS13D, VPS18, VPS25, VPS36, VPS37D, VPS4A,
VPS8, VTI1A, WARS2, WBP2, WDFY2, WDFY3-AS2, WDR41, WDR5B, WDR70, WFDC10A, WIPF2, XPO5, XPR1, XTBD1, XYLB, YBEY, YDJC, YLPM1, YME1L1, YTHDF2, ZBBX, ZBTB33, ZBTB45, ZC3H10, ZC3H13,
ZC3H7B, ZCCHC4, ZCCHC8, ZCCHC9, ZDHHC1, ZDHHC18, ZDHHC5, ZDHHC6, ZEB2, ZFC3H1, ZFP36L1, ZFYVE16, ZNF114, ZNF140, ZNF180, ZNF212, ZNF219, ZNF221, ZNF25, ZNF256, ZNF260, ZNF266, ZNF268, ZNF280C, ZNF282,
ZNF3, ZNF34, ZNF341, ZNF354A, ZNF354B, ZNF384, ZNF398, ZNF425, ZNF490, ZNF502, ZNF525, ZNF527, ZNF554, ZNF555, ZNF568, ZNF582, ZNF585A, ZNF589, ZNF593, ZNF594, ZNF607, ZNF611, ZNF616, ZNF627, ZNF638,
ZNF674, ZNF691, ZNF746, ZNF75D, ZNF761, ZNF765, ZNF767P, ZNF785, ZNF786, ZNF79, ZNF814, ZNF815P, ZNF829, ZNF843, ZNF883, ZNHIT6, ZRANB2, ZSCAN12, ZSCAN21
